Organism: Homo sapiens
Source: Rat Genome Database disease ontology annotations
Evidence codes: EXP inferred from experiment; IAGP association of genotype and phenotype

Genes annotated directly (28):
- RPGRIP1L (RPGRIP1 like): IAGP from ClinVar PMID:16199547; IAGP from ClinVar PMID:17558409; IAGP from ClinVar PMID:17576681; 5 more
- FTO (FTO alpha-ketoglutarate dependent dioxygenase): IAGP from ClinVar PMID:28492532
- TCTN2 (tectonic family member 2): IAGP from ClinVar PMID:16199547; IAGP from ClinVar PMID:17576681; IAGP from ClinVar PMID:21462283; 3 more
- KATNIP (katanin interacting protein): IAGP from ClinVar PMID:25741868
- OFD1 (OFD1 centriole and centriolar satellite protein): IAGP from ClinVar PMID:16199547; IAGP from ClinVar PMID:16783569; IAGP from ClinVar PMID:17576681; 4 more
- INPP5E (inositol polyphosphate-5-phosphatase E): EXP from CTD PMID:19668216; IAGP from ClinVar; IAGP from OMIM; 9 more
- TMSB4X (thymosin beta 4 X-linked): IAGP from ClinVar PMID:11349230
- RLIG1 (RNA 5'-phosphate and 3'-OH ligase 1): IAGP from ClinVar PMID:16682973; IAGP from ClinVar PMID:20683928; IAGP from ClinVar PMID:25741868
- CC2D2A (coiled-coil and C2 domain containing 2A): IAGP from ClinVar PMID:16199547; IAGP from ClinVar PMID:17576681; IAGP from ClinVar PMID:18414213; 10 more
- MKS1 (MKS transition zone complex subunit 1): IAGP from ClinVar PMID:16415886; IAGP from ClinVar PMID:17397051; IAGP from ClinVar PMID:17576681; 6 more
- TTC21B (tetratricopeptide repeat domain 21B): IAGP from ClinVar PMID:21258341
- TMEM216 (transmembrane protein 216): IAGP from ClinVar PMID:20512146; IAGP from ClinVar PMID:25741868; IAGP from ClinVar PMID:28492532
- B9D2 (B9 domain containing 2): IAGP from ClinVar PMID:21763481; IAGP from ClinVar PMID:25741868; IAGP from ClinVar PMID:28492532
- IFT172 (intraflagellar transport 172): IAGP from ClinVar PMID:24140113
- C2CD3 (C2 domain containing 3 centriole elongation regulator): IAGP from ClinVar PMID:25741868
- LOC130061271: IAGP from ClinVar PMID:28492532
- ARMC9 (armadillo repeat containing 9): IAGP from ClinVar PMID:25741868
- LOC126863212: IAGP from ClinVar PMID:25741868; IAGP from ClinVar PMID:28492532
- B9D1 (B9 domain containing 1): IAGP from ClinVar PMID:17576681; IAGP from ClinVar PMID:21493627; IAGP from ClinVar PMID:24886560; 2 more
- HEATR6 (HEAT repeat containing 6): IAGP from ClinVar PMID:28492532
- TCTN1 (tectonic family member 1): EXP from CTD PMID:21725307; IAGP from ClinVar PMID:16199547; IAGP from ClinVar PMID:21725307; 2 more
- TMEM237 (transmembrane protein 237): IAGP from ClinVar PMID:25741868
- TMEM67 (transmembrane protein 67): IAGP from ClinVar; IAGP from ClinVar PMID:16199547; IAGP from ClinVar PMID:17160906; 14 more
- CEP290 (centrosomal protein 290): IAGP from ClinVar; IAGP from ClinVar PMID:16199547; IAGP from ClinVar PMID:16682970; 10 more
- CPLANE1 (ciliogenesis and planar polarity effector complex subunit 1): IAGP from ClinVar; IAGP from ClinVar PMID:22425360; IAGP from ClinVar PMID:24178751; 2 more
- NPHP1 (nephrocystin 1): IAGP from ClinVar PMID:24746959
- AHI1 (Abelson helper integration site 1): IAGP from ClinVar; IAGP from ClinVar PMID:15322546; IAGP from ClinVar PMID:16155189; 6 more
- ARL13B (ARF like GTPase 13B): IAGP from ClinVar PMID:25741868

Genes annotated directly: IAGP from ClinVar (6):
ARHGAP29, MICALL2, NRP1, PARP6, PDE6D, PDIA6

Disease: Joubert syndrome 1
A Joubert syndrome that has material basis in homozygous mutation in the INPP5E gene on chromosome 9q34.
Identifier: DOID:0110980
Synonyms: agenesis of cerebellar vermis; cerebellar vermis agenesis; Cerebello-Oculo-Renal Syndrome; Cerebellooculorenal syndrome 1; Cerebelloparenchymal disorder 4; cerebelloparenchymal disorder IV
Parent terms: is a Joubert syndrome; is a cystic kidney disease; is a Eye Abnormalities
